Organism: Drosophila melanogaster
Source: Alliance of Genome Resources disease annotations
Evidence codes: IEA electronic annotation

Associated genes (1):
- drpr (draper): implicated via orthology, IEA based on MEGF10 (Hsa)

Disease: congenital myopathy 10A
A congenital myopathy characterized by proximal and generalized muscle weakness, respiratory difficulties, joint contractures, and scoliosis that has material basis in homozygous or compound heterozygous mutation in MEGF10 on chromosome 5q23.2.
Identifier: DOID:0111333
Synonyms: CMYO10A; CMYP10A; congenital myopathy 10A, severe variant; early-onset myopathy-areflexia-respiratory distress-dysphagia syndrome; EMARDD; MEGF10-related myopathy
Parent terms: is a autosomal recessive disease; is a congenital myopathy; is a Deglutition Disorders; is a Respiration Disorders; is a Abnormal Reflexes
